Structure: skeletal system
Species: Danio rerio
Database: Alliance of Genome Resources curated wild-type expression
Identifier: ZFA:0000434
Parent terms: is a anatomical system
Child terms with annotated genes: paired fin skeleton (131); postcranial axial skeleton (136); cranium (1077); joint (30); skeletal element (425); skeletal tissue (73)
Aspect: zebrafish anatomy
Further genes annotated only to more specific terms: 1238

Genes expressed here (10):
- alas1 (5'-aminolevulinate synthase 1): (Larval:Protruding-mouth, RNA in situ); (Larval:Day 5, RNA in situ)
- atp1a3b (ATPase Na+/K+ transporting subunit alpha 3b): (Hatching:Long-pec, RNA in situ)
- eif3i (eukaryotic translation initiation factor 3, subunit I): (Larval:Day 5, RNA in situ)
- m17 (IL-6 subfamily cytokine M17): (Adult, RT-PCR) PMID:17307004
- matn1 (matrilin 1): (Adult, immunohistochemistry) PMID:15588228; (Larval:Day 5, immunohistochemistry) PMID:15588228
- matn3a (matrilin 3a): (Larval:Day 5, immunohistochemistry) PMID:15588228; (Adult, immunohistochemistry) PMID:15588228
- matn4 (matrilin 4): (Adult, immunohistochemistry) PMID:15588228; (Larval:Day 5, immunohistochemistry) PMID:15588228
- nomo (nodal modulator): (Hatching:Long-pec, RNA in situ) PMID:30539698; (Larval:Protruding-mouth, RNA in situ) PMID:30539698; 1 more
- uqcrc1 (ubiquinol-cytochrome c reductase core protein 1): (Larval:Day 5, RNA in situ)
- zfp36l1a (ZFP36 like 1 zinc finger CCCH-type a): (Larval:Day 5, RNA in situ)
